Set: Recurrent Depression
Species: Homo sapiens
Database: Harmonizome dataset DisGeNET Gene-Disease Associations
Link: https://www.disgenet.org/browser/0/1/0/C0221480
Set type: disease
Association: gene-disease associations curated from genetic association studies
Measurement: genetic association by data aggregation from genome-wide association and other genetic association studies

Genes (19):
- EPHB1 (EPH receptor B1)
- OPN1SW (opsin 1, short wave sensitive)
- IL1B (interleukin 1 beta)
- SLC6A2 (solute carrier family 6 member 2)
- S100B (S100 calcium binding protein B)
- ACE (angiotensin I converting enzyme)
- TOR1A (torsin family 1 member A)
- SLC6A4 (solute carrier family 6 member 4)
- DRD2 (dopamine receptor D2)
- FABP2 (fatty acid binding protein 2)
- DRD1 (dopamine receptor D1)
- CR1 (complement C3b/C4b receptor 1 (Knops blood group))
- ATF7IP (activating transcription factor 7 interacting protein)
- SLC5A7 (solute carrier family 5 member 7)
- DISC1 (DISC1 scaffold protein)
- DRD3 (dopamine receptor D3)
- ELK3 (ETS transcription factor ELK3)
- DIO2 (iodothyronine deiodinase 2)
- TH (tyrosine hydroxylase)
